# GGGAAAA

Organism: Homo sapiens
Source: miEAA, miRBase Seed family mature

microRNAs (1):
- hsa-miR-4668-5p
